# T-tubule

Organism: Sus scrofa
Source: Gene Ontology annotations
Aspect: cellular component
Evidence codes: IBA biological aspect of ancestor; IEA electronic annotation; ISS sequence or structural similarity

Invagination of the plasma membrane of a muscle cell that extends inward from the cell surface around each myofibril. The ends of T-tubules make contact with the sarcoplasmic reticulum membrane.

Genes annotated directly (7):
- CACNG1 (calcium voltage-gated channel auxiliary subunit gamma 1): located in, ISS
- CAPN3 (calpain 3): located in, ISS
- DYSF (dysferlin): is active in, IBA | located in, IEA
- FXYD1 (FXYD domain containing ion transport regulator 1): located in, ISS; IEA
- KCNJ2 (potassium inwardly rectifying channel subfamily J member 2): located in, ISS; IEA
- SCN2B (sodium voltage-gated channel beta subunit 2): is active in, IEA
- SLC8A1 (solute carrier family 8 member A1): is active in, IBA

Genes annotated directly: located in, IEA (17):
ANK2, ANK3, ATP1A1, ATP1A2, ATP1B1, ATP2B4, BIN1, CACNA1C, CACNA1S, CACNA2D1, CAV3, CLCN1, PPP3CB, RYR1, SCN5A, STAC3, STBD1

Further genes annotated to more specific terms (3):
CACNG7 CACNG6 CACNG4

Identifier: GO:0030315
Synonyms: transverse tubule
Parent terms: is a cellular anatomical structure; part of sarcolemma
Child terms with annotated genes: L-type voltage-gated calcium channel complex (6)
